# Monkeypox

Organism: Homo sapiens
Source: Enrichr library Rare Diseases GeneRIF ARCHS4 Predictions
Set type: genes associated with a disease
Resource: https://www.ncbi.nlm.nih.gov/gene/about-generif

Genes (200):
CXCL11 NEURL3 OLR1 STAT5A PLEK BCL3 ACSL1 VAV1 PIK3AP1 ZC3H12A EPSTI1 CLCF1 MYO9B OAS1 HELZ2 SOCS3 CD83 IFI44 IL10RA AQP9 UNC93B1 NIPAL4 RIPK1 OSCAR EHD1
TOM1 IFI35 NFKBIE CD80 MSC CCL2 LILRB4 SAMSN1 NOD2 IL1RN TLR2 GADD45B RELB MGAT1 GBP1 ARHGAP31 CH507-9B2.1 ARID5A ELF4 FTL BCL2A1 EMILIN2 RP11-12A2.1 PLAUR LAPTM5
DOT1L CD274 IL1B METRNL IER3 CD40 TNIP3 SLAMF1 LITAF CTSZ ICAM1 SIRPA IFNB1 AC013444.1 GRAMD1A NFKB2 IRAK2 SQOR CXCL3 CSRNP1 KCNN4 IFIT3 ADGRE2 NFKBIA SOCS1
CCL3 SLC15A3 LAP3 SOD2 MAN2B1 CHMP4B ATP13A3 PTPN1 CXCL8 TNFSF9 SIGLEC1 OGFR PARP12 CASP5 SLAMF7 NFKB1 SLC39A8 ISG20 IL1A GRN CMPK2 TRIM25 RAB7B MYO1G CCRL2
LILRB1 OAS3 RHBDF2 IFIH1 PARP14 DUSP5 KMO USP18 SLC43A3 FFAR3 LACTB TNF MAP3K8 COXFA4L3 TICAM1 USP12 ABTB2 SLC2A6 GPR84 HCAR2 CCL3L3 IFIT2 MOB3C MAPKAPK2 PFKFB3
IL15RA PIK3R5 OASL RIGI ZNFX1 GCH1 FOSL2 SPHK1 TYMP HCK MX2 GBP2 LCP2 IL27 CXCL1 RNF19B PILRA NFKBIZ MAP2K3 CLEC5A NINJ1 SBNO2 SLC43A2 DUSP2 IL10
N4BP1 TNIP1 LILRB2 PTGS2 TNFAIP2 SERPINB2 DTX3L HERC6 CYP27B1 PIM3 LYN PARP10 ISG15 CD68 ACOD1 CXCL2 MMP19 TNFAIP8 IRF7 IFNGR2 EMP3 ELL CCR5 PML OAS2
CEBPB MMP9 STX11 LGALS9 INSIG1 SRC ADORA2A IRF5 TNFRSF1B DRAM1 PPIF B4GALT5 TRIP10 SPSB1 CSF3 TAP1 PPP1R18 DHX58 EPOP TRAF1 RSAD2 GPR132 AMPD3 IL6 ADPRH
